Organism: Bos taurus
Source: Gene Ontology annotations
Aspect: molecular function
Evidence codes: ISS sequence or structural similarity

Genes annotated directly (1):
- PPP1CB: enables, ISS

GO term: myosin phosphatase activity
Catalysis of the reaction: phosphomyosin + H2O = myosin + phosphate.
Identifier: GO:0017018
Synonyms: myosin phosphatase, intrinsic catalyst activity
Parent terms: is a protein serine/threonine phosphatase activity
